# positive regulation of cardiac muscle hypertrophy in response to stress

Organism: Gallus gallus
Source: Gene Ontology annotations
Aspect: biological process
Evidence codes: IEA electronic annotation

Any process that activates or increases the frequency, rate or extent of cardiac muscle hypertrophy in response to stress.

Genes annotated directly (1):
- TRPC3 (transient receptor potential cation channel subfamily C member 3): involved in, IEA

Identifier: GO:1903244
Synonyms: up regulation of cardiac muscle hypertrophy in response to stress; up-regulation of cardiac muscle hypertrophy in response to stress; upregulation of cardiac muscle hypertrophy in response to stress
Parent terms: is a positive regulation of cardiac muscle hypertrophy; is a positive regulation of cardiac muscle adaptation; is a regulation of cardiac muscle hypertrophy in response to stress
Regulates: positively regulates cardiac muscle hypertrophy in response to stress
